Organism: Homo sapiens
Source: Enrichr library Rummagene kinases
Set type: gene sets mined from supplementary tables of open-access papers
Resource: https://rummagene.com/

Genes (40):
- BORCS8-MEF2B (BORCS8-MEF2B readthrough)
- LZTR1 (leucine zipper like post translational regulator 1)
- MAP2K4 (mitogen-activated protein kinase kinase 4)
- MAP3K1 (mitogen-activated protein kinase kinase kinase 1)
- MAP3K4 (mitogen-activated protein kinase kinase kinase 4)
- MAP4K3 (mitogen-activated protein kinase kinase kinase kinase 3)
- MAX (MYC associated transcriptional regulator X)
- MCL1 (MCL1 apoptosis regulator, BCL2 family member)
- MDM2 (MDM2 proto-oncogene)
- MDM4 (MDM4 regulator of p53)
- MECOM (MDS1 and EVI1 complex locus)
- MED12 (mediator complex subunit 12)
- MEF2B (myocyte enhancer factor 2B)
- MEN1 (menin 1)
- MET (MET proto-oncogene, receptor tyrosine kinase)
- MGMT (O-6-methylguanine-DNA methyltransferase)
- MITF (melanocyte inducing transcription factor)
- MLH1 (mutL homolog 1)
- MLH3 (mutL homolog 3)
- MLLT1 (MLLT1 super elongation complex subunit)
- MLLT3 (MLLT3 super elongation complex subunit)
- MPL (MPL proto-oncogene, thrombopoietin receptor)
- MSH2 (mutS homolog 2)
- MSH6 (mutS homolog 6)
- MTHFR (methylenetetrahydrofolate reductase)
- MTOR (mechanistic target of rapamycin kinase)
- MUTYH (mutY DNA glycosylase)
- MYCL (MYCL proto-oncogene, bHLH transcription factor)
- MYCLP1 (MYCL pseudogene 1)
- MYCN (MYCN proto-oncogene, bHLH transcription factor)
- MYD88 (MYD88 innate immune signal transduction adaptor)
- MYH9 (myosin heavy chain 9)
- NAT1 (N-acetyltransferase 1)
- NAT2 (N-acetyltransferase 2)
- NBN (nibrin)
- NCOR1 (nuclear receptor corepressor 1)
- NF1 (neurofibromin 1)
- NF2 (NF2, moesin-ezrin-radixin like (MERLIN) tumor suppressor)
- NFE2L2 (NFE2 like bZIP transcription factor 2)
- NFKBIA (NFKB inhibitor alpha)

Gene list: PMC9054482-1498053.f1.docx-3-LYN LYN
Study: PMC9054482
